# right lung caudal lobe lobar bronchus epithelium

Organism: Mus musculus
Source: Alliance of Genome Resources curated wild-type expression
Aspect: anatomical structure

Genes expressed here (1):
- Sfi1 (Sfi1 homolog, spindle assembly associated (yeast)): (TS23, RNA in situ) PMID:21267068

Identifier: EMAPA:17989
Parent terms: is a right lung lobar bronchus epithelium; part of right lung caudal lobe lobar bronchus
